# RP11-111M22.3

Organism: Homo sapiens
Source: miEAA, NPInter mature

microRNAs (1):
- hsa-miR-106a-3p
